# vitamin A deficiency pathway

Organism: Rattus norvegicus
Source: Rat Genome Database Pathway Ontology annotations
Evidence codes: ISO sequence orthology

Genes annotated directly: ISO from SMPDB (34):
Aldh1a1, Aldh1a2, Awat1, Bco1, Cyp26a1, Cyp2a1, Cyp2a3, Cyp2b3, Cyp3a18, Cyp3a2, Cyp3a9, Dgat1, Dhrs3, Dhrs4, Dhrs9, Dnajb11, Erp29, Hsp90b1, Hspa5, Hyou1, Lrat, Pdia2, Pdia4, Pdia6, Pnpla4,
Ppib, Rdh11, Rdh12, Rdh16, Rdh8, Retsat, Rpe65, Sdf2l1, Ugt1a1

Identifier: PW:0001585
Synonyms: deficiency of vitamin A pathway; hypovitaminosis A pathway
Parent terms: is a avitaminosis pathway
